Organism: Homo sapiens
Source: Enrichr library Jensen TISSUES (part 2 of 4)
Set type: genes or proteins expressed in a tissue or cell type
Resource: http://tissues.jensenlab.org/

Genes, continued:
EEF2, EEF2K, EEF2KMT, EEIG2, EFCAB10, EFCAB12, EFCAB13, EFCAB14, EFCAB3, EFCAB5, EFCAB6, EFCAB7, EFCAB8, EFCC1, EFEMP2, EFHC1, EFHC2, EFHD1, EFHD2, EFL1, EFNA1, EFNA2, EFNA4, EFNA5, EFNB1,
EFNB2, EFR3A, EFS, EFTUD2, EGF, EGFL6, EGFL7, EGFR, EGLN1, EGLN3, EGR1, EGR3, EGR4, EHBP1, EHBP1L1, EHD2, EHF, EHHADH, EID2, EID2B, EIF1AD, EIF1AX, EIF1AY, EIF2A, EIF2AK1,
EIF2AK2, EIF2AK3, EIF2AK4, EIF2B1, EIF2B2, EIF2B3, EIF2B4, EIF2B5, EIF2D, EIF2S1, EIF2S2, EIF2S3, EIF3A, EIF3B, EIF3C, EIF3CL, EIF3D, EIF3E, EIF3G, EIF3H, EIF3I, EIF3J, EIF3K, EIF3L, EIF3M,
EIF4A1, EIF4A2, EIF4A3, EIF4B, EIF4E, EIF4E1B, EIF4EBP1, EIF4EBP2, EIF4EBP3, EIF4ENIF1, EIF4G1, EIF4G2, EIF4G3, EIF4H, EIF5, EIF5A, EIF5A2, EIF5B, EIF6, EIPR1, ELAC1, ELAC2, ELAPOR1, ELAVL1, ELF1,
ELF2, ELF3, ELF4, ELFN2, ELK1, ELK3, ELK4, ELL, ELL2, ELL3, ELMO2, ELMO3, ELMOD1, ELMOD3, ELN, ELOA, ELOA2, ELOA3BP, ELOA3P, ELOF1, ELOVL1, ELOVL2, ELOVL3, ELOVL5, ELOVL7,
ELP2, ELP4, ELP5, ELSPBP1, EMC1, EMC10, EMC2, EMC3, EMC7, EMCN, EMD, EME1, EMID1, EMILIN2, EMILIN3, EML1, EML2, EML4, EMSY, EMX1, EN1, EN2, ENAH, ENAM, ENC1,
ENDOD1, ENDOG, ENDOU, ENG, ENHO, ENKD1, ENO1, ENO2, ENO3, ENO4, ENOPH1, ENOX1, ENPP2, ENPP3, ENPP4, ENPP5, ENPP6, ENSA, ENTHD1, ENTPD1, ENTPD2, ENTPD4, ENTPD5, ENTPD6, ENTPD8,
ENTR1, ENTREP1, ENTREP2, ENTREP3, EOGT, EOLA1, EOMES, EP300, EP400, EPAS1, EPB41L1, EPB41L2, EPB41L4A, EPB41L4B, EPB41L5, EPC2, EPCAM, EPCIP, EPDR1, EPG5, EPGN, EPHA1, EPHA10, EPHA2, EPHA3,
EPHA4, EPHA6, EPHA7, EPHA8, EPHB2, EPHB3, EPHB4, EPHX1, EPHX2, EPHX3, EPHX4, EPN2, EPN3, EPO, EPRS1, EPS15, EPS15L1, EPS8, EPS8L1, EPS8L2, EPS8L3, EPSTI1, EPYC, ERAL1, ERAP1,
ERAP2, ERBB2, ERBB3, ERBB4, ERBIN, ERC1, ERC2, ERCC1, ERCC2, ERCC5, ERCC6L, EREG, ERG, ERG28, ERGIC1, ERGIC2, ERGIC3, ERH, ERI1, ERI2, ERI3, ERICH3, ERICH4, ERICH5, ERICH6B,
ERLEC1, ERLIN1, ERLIN2, ERMAP, ERMARD, ERMP1, ERN1, ERN2, ERO1A, ERO1B, ERP29, ERRFI1, ERVFRD-1, ESAM, ESCO1, ESD, ESF1, ESM1, ESPL1, ESPN, ESPNL, ESR1, ESR2, ESRP1, ESRP2,
ESRRG, ESYT1, ESYT3, ETAA1, ETF1, ETFA, ETFB, ETFBKMT, ETFDH, ETHE1, ETNK1, ETNK2, ETNPPL, ETV3, ETV4, ETV5, ETV6, EVA1A, EVA1B, EVA1C, EVC, EVC2, EVI2A, EVI5, EVI5L,
EVL, EVPL, EWSR1, EXD1, EXD2, EXO5, EXOC1, EXOC2, EXOC3-AS1, EXOC3L1, EXOC3L2, EXOC3L4, EXOC4, EXOC5, EXOC6, EXOC6B, EXOC7, EXOC8, EXOG, EXOSC1, EXOSC10, EXOSC2, EXOSC3, EXOSC4, EXOSC7,
EXOSC8, EXOSC9, EXT1, EXTL1, EXTL2, EXTL3, EYA2, EYA3, EYA4, EZH2, EZR, F11R, F2, F2R, F2RL1, F2Z313, F2Z352, F2Z353, F3, F5, F5H2M6, F5H5A5, F5H7K9, F5H898, F6X152,
F7, F8, FAABTP, FAAH, FAAH2, FAAP100, FAAP20, FAAP24, FABP12, FADD, FADS1, FADS2, FAF1, FAHD1, FAHD2A, FAHD2B, FAIM, FAIM2, FAM107B, FAM110B, FAM110C, FAM110D, FAM111A, FAM114A2, FAM117B,
FAM120A, FAM120AOS, FAM120B, FAM131A, FAM131C, FAM135A, FAM135B, FAM13B, FAM13C, FAM149A, FAM149B1, FAM151A, FAM151B, FAM153A, FAM153B, FAM153CP, FAM156A, FAM161A, FAM161B, FAM162B, FAM163A, FAM167A, FAM167A-AS1, FAM167B, FAM168B,
FAM169A, FAM169BP, FAM170A, FAM170B, FAM171A1, FAM171A2, FAM171B, FAM174A, FAM174B, FAM174C, FAM177A1, FAM180A, FAM180B, FAM181A, FAM182B, FAM184A, FAM185A, FAM186A, FAM186B, FAM187B, FAM193A, FAM193B, FAM194C, FAM199X, FAM204A,
FAM209A, FAM20A, FAM20B, FAM20C, FAM216A, FAM216B, FAM217A, FAM217B, FAM219A, FAM21D, FAM221A, FAM221B, FAM222A, FAM222B, FAM227A, FAM229B, FAM234B, FAM241B, FAM24A, FAM24B, FAM25G, FAM27B, FAM27C, FAM27D1, FAM32A,
FAM3A, FAM3B, FAM3C, FAM3D, FAM47B, FAM47E, FAM50A, FAM53A, FAM53B, FAM53C, FAM76A, FAM78A, FAM78B, FAM81A, FAM86B1, FAM86B2, FAM89A, FAM89B, FAM91A1, FAM9A, FAM9B, FAM9C, FANCC, FANCE, FANCG,
FANCL, FANK1, FAP, FAR1, FAR2, FARP2, FARS2, FARSA, FARSB, FASLG, FASN, FASTK, FASTKD1, FASTKD3, FASTKD5, FAT1, FAT2, FAT3, FAT4, FAU, FAXC, FAXDC2, FBF1, FBH1, FBLN1,
FBLN2, FBLN7, FBN1, FBN3, FBP1, FBP2, FBRS, FBXL13, FBXL14, FBXL17, FBXL20, FBXL22, FBXL4, FBXL8, FBXO11, FBXO24, FBXO27, FBXO31, FBXO33, FBXO38, FBXO42, FBXO43, FBXO44, FBXO45, FBXO47,
FBXO5, FBXO6, FBXO7, FBXO8, FBXW10, FBXW10B, FBXW5, FBXW7, FBXW8, FBXW9, FCAR, FCF1, FCGR2A, FCGR2B, FCGRT, FCHO1, FCHO2, FCHSD1, FCHSD2, FCMR, FCRL2, FCRL3, FCRL5, FCRLB, FCSK,
FDFT1, FDPS, FDX1, FDXR, FECH, FEM1A, FEM1B, FEM1C, FEN1, FER, FER1L6, FERD3L, FERMT1, FERMT2, FERRY3, FEZ1, FEZ2, FFAR3, FFAR4, FGB, FGD3, FGD4, FGD5, FGD6, FGF1,
FGF10, FGF13, FGF17, FGF19, FGF3, FGF5, FGF7, FGF9, FGFBP2, FGFBP3, FGFR1, FGFR1OP2, FGFR2, FGFR3, FGFR4, FGFRL1, FGL1, FGL2, FGR, FH, FHAD1, FHDC1, FHIP1A, FHIP2A, FHIP2B,
FHIT, FHL1, FHL2, FHL5, FIBCD1, FIBIN, FIBP, FICD, FIG4, FIGN, FIGNL1, FILIP1L, FIMP1, FIP1L1, FIRRM, FIS1, FITM1, FJX1, FKBP10, FKBP14, FKBP15, FKBP1A, FKBP1B, FKBP1C, FKBP2,
FKBP3, FKBP4, FKBP5, FKBP7, FKBP8, FKBP9, FKTN, FLACC1, FLAD1, FLCN, FLG2, FLII, FLNA, FLNB, FLOT2, FLRT1, FLRT3, FLT1, FLT3, FLT3LG, FLVCR1, FLVCR2, FLYWCH1, FMN2, FMNL2,
FMNL3, FMO1, FMO2, FMO3, FMO4, FMO5, FMR1, FMR1NB, FN1, FN3K, FN3KRP, FNBP1, FNBP4, FNDC1, FNDC11, FNDC3A, FNDC3B, FNDC4, FNDC5, FNDC7, FNDC9, FNIP1, FNIP2, FNTA, FOCAD,
FOS, FOSB, FOSL1, FOSL2, FOXA1, FOXA3, FOXD3, FOXD4, FOXD4L1, FOXD4L3, FOXD4L4, FOXD4L5, FOXD4L6, FOXF1, FOXJ1, FOXJ2, FOXK2, FOXM1, FOXN1, FOXN3, FOXN4, FOXO1, FOXO3, FOXP1, FOXP2,
FOXP4, FOXQ1, FOXRED1, FOXRED2, FOXS1, FPGS, FRA10AC1, FRAS1, FRAT1, FRAT2, FREM2, FRG2, FRG2B, FRG2C, FRK, FRMD1, FRMD3, FRMD4A, FRMD4B, FRMD5, FRMD7, FRMD8, FRMPD1, FRMPD3, FRMPD4,
FRRS1, FRS3, FRY, FRYL, FRZB, FSAF1, FSCN1, FSD1, FSD1L, FSD2, FSIP1, FSIP2, FST, FSTL3, FSTL4, FSTL5, FTCD, FTH1, FTL, FTMT, FTO, FTSJ1, FUBP1, FUBP3, FUCA2,
FUNDC1, FUNDC2, FUOM, FURIN, FUS, FUT2, FUT8, FUZ, FXN, FXR1, FXR2, FXYD2, FXYD3, FXYD4, FXYD5, FXYD6, FYB1, FYB2, FYCO1, FYN, FZD1, FZD10, FZD2, FZD3, FZD4,
FZD5, FZD6, FZD8, FZR1, G0S2, G3BP1, G3BP2, G5E942, G5E958, G5E9X9, G6PC1, G6PD, GAA, GAB2, GAB3, GAB4, GABPA, GABPB1, GABPB2, GABRA2, GABRA4, GABRB1, GABRE, GABRG3, GABRP,
GABRQ, GABRR2, GAD2, GADD45B, GADD45G, GADD45GIP1, GADL1, GAK, GAL, GAL3ST4, GALC, GALE, GALK1, GALK2, GALNS, GALNT1, GALNT10, GALNT12, GALNT13, GALNT15, GALNT16, GALNT18, GALNT2, GALNT3, GALNT5,
GALNT6, GALNT7, GALNT8, GALNTL5, GALNTL6, GALP, GALR2, GALT, GANAB, GANC, GAPDH, GAPT, GAPVD1, GAR1, GAREM1, GARIN1B, GARIN2, GARIN4, GARIN5A, GARIN6, GARNL3, GARRE1, GARS1, GART, GAS1,
GAS2L2, GAS2L3, GAS6, GASK1A, GASK1B, GATA1, GATA2, GATA3, GATA4, GATA6, GATAD1, GATAD2A, GATAD2B, GATB, GATD1, GBA1, GBA2, GBE1, GBF1, GBGT1, GBP2, GBP3, GBP4, GBP5, GBP7,
GC, GCA, GCAT, GCC1, GCC2, GCDH, GCG, GCH1, GCHFR, GCK, GCLC, GCLM, GCM2, GCN1, GCNT1, GCNT2, GCNT3, GCNT4, GCNT7, GCSAM, GCSAML, GCSH, GDA, GDAP1, GDAP2,
GDF10, GDF15, GDF2, GDF5, GDI1, GDI2, GDPD2, GDPD3, GEM, GEMIN2, GEMIN5, GEMIN6, GEMIN8, GEN1, GET1, GET3, GET4, GFER, GFI1, GFI1B, GFM1, GFM2, GFOD1, GFOD2, GFPT2,
GFRA2, GFRA3, GFRAL, GFUS, GGA1, GGA2, GGA3, GGACT, GGCT, GGCX, GGH, GGN, GGNBP1, GGNBP2, GGPS1, GGT1, GGT2P, GGT5, GGT6, GGT7, GGTLC1, GGTLC2, GGTLC3, GHDC, GHITM,
GID4, GID8, GIGYF1, GIGYF2, GIMAP1, GIMAP2, GIMAP4, GIMAP5, GIMAP6, GIMAP7, GIMAP8, GIN1, GINM1, GINS2, GINS3, GINS4, GIP, GIPC1, GIPC2, GIPC3, GIT1, GIT2, GJA1, GJA10, GJA5,
GJA9, GJB1, GJB2, GJB6, GJC3, GJD4, GK, GK2, GK5, GKAP1, GLA, GLB1, GLB1L, GLCCI1, GLCE, GLDC, GLDN, GLE1, GLG1, GLI1, GLI3, GLIPR1, GLIPR1L2, GLIPR2, GLIS1,
GLIS3, GLMN, GLO1, GLOD4, GLOD5, GLP2R, GLRA1, GLRA4, GLRB, GLRX, GLRX2, GLRX3, GLRX5, GLS2, GLT1D1, GLT6D1, GLT8D1, GLT8D2, GLTP, GLUD1, GLUD2, GLUL, GLYATL2, GLYATL3, GLYCTK,
GLYR1, GM2A, GMCL1, GMDS, GMEB1, GMEB2, GMFB, GMFG, GMIP, GMNC, GMNN, GMPPA, GMPPB, GMPR, GMPR2, GNA12, GNA13, GNA15, GNAI1, GNAI2, GNAL, GNAO1, GNAQ, GNAS, GNAT2,
GNAZ, GNB1, GNB1L, GNB2, GNB3, GNB4, GNB5, GNE, GNG13, GNG2, GNG5, GNG5B, GNL2, GNL3, GNL3L, GNMT, GNPDA1, GNPDA2, GNPNAT1, GNPTAB, GNPTG, GNRH1, GNRH2, GNS, GOLGA1,
GOLGA2, GOLGA3, GOLGA4, GOLGA5, GOLGA7, GOLGA7B, GOLGB1, GOLIM4, GOLM1, GOLM2, GOLPH3, GOLT1B, GON4L, GON7, GOPC, GORAB, GORASP1, GORASP2, GOSR1, GOSR2, GOT1L1, GOT2, GP1BA, GP2, GP6,
GPALPP1, GPAT2, GPAT3, GPAT4, GPATCH1, GPATCH11, GPATCH2, GPATCH2L, GPATCH3, GPATCH4, GPATCH8, GPBAR1, GPBP1, GPBP1L1, GPC1, GPC2, GPC3, GPC4, GPC5, GPC6, GPCPD1, GPD1, GPD2, GPER1, GPHN,
GPI, GPKOW, GPLD1, GPM6B, GPN3, GPNMB, GPR107, GPR108, GPR132, GPR135, GPR137B, GPR137C, GPR139, GPR143, GPR150, GPR153, GPR155, GPR156, GPR157, GPR158, GPR160, GPR161, GPR173, GPR174, GPR176,
GPR179, GPR180, GPR183, GPR19, GPR21, GPR22, GPR27, GPR3, GPR31, GPR34, GPR4, GPR45, GPR50, GPR61, GPR62, GPR63, GPR78, GPR83, GPR84, GPR88, GPRASP1, GPRASP2, GPRC5A, GPRC5B, GPRC5C,
GPRIN1, GPSM1, GPSM2, GPT, GPT2, GPX1, GPX2, GPX3, GPX4, GPX7, GPX8, GRAMD1A, GRAMD1B, GRAMD2A, GRAMD2B, GRAMD4, GRAP, GRAP2, GRAPL, GRB10, GRB14, GRB2, GRB7, GREB1, GREB1L,
GREM2, GRHL1, GRHL2, GRHPR, GRIA2, GRIA3, GRIK1, GRIK2, GRIN1, GRIN2A, GRIN2C, GRIN2D, GRINA, GRIP1, GRIPAP1, GRK2, GRK3, GRK4, GRK5, GRK6, GRM1, GRM3, GRM4, GRM5, GRM7,
GRN, GRP, GRPEL1, GRPEL2, GRSF1, GRTP1, GRWD1, GRXCR1, GSC2, GSDMA, GSDMB, GSDMD, GSDME, GSG1, GSG1L, GSK3A, GSK3B, GSKIP, GSN, GSPT1, GSPT2, GSR, GSS, GSTA1, GSTA2,
GSTA3, GSTA4, GSTA5, GSTCD, GSTK1, GSTM1, GSTM2, GSTM4, GSTM5, GSTO2, GSTP1, GSTT1, GSTT2B, GSTZ1, GSX1, GTF2A1, GTF2B, GTF2E1, GTF2E2, GTF2F1, GTF2F2, GTF2H1, GTF2H3, GTF2I, GTF2IRD1,
GTF3A, GTF3C1, GTF3C6, GTPBP1, GTPBP10, GTPBP2, GTPBP3, GTPBP4, GTPBP6, GTPBP8, GTSF1, GTSF1L, GUCA1B, GUCY1A1, GUCY1A2, GUCY1B1, GUCY2C, GUCY2F, GUF1, GUK1, GULP1, GUSB, GYPA, GYPC, GYS1,
GYS2, GZF1, GZMA, H0Y6H1, H0Y6Q5, H1-0, H1-1, H1-10, H1-2, H1-3, H1-4, H1-5, H1-8, H2AC1, H2AC12, H2AC14, H2AC17, H2AC19, H2AC20, H2AC21, H2AC25, H2AC6, H2AC7, H2AC8, H2AX,
H2AZ1, H2BC1, H2BC11, H2BC12, H2BC13, H2BC14, H2BC15, H2BC17, H2BC18, H2BC21, H2BC26, H2BC3, H2BC5, H2BC7, H2BC9, H2BW1, H2BW2, H3-3A, H3-4, H3-5, H3C10, H3C15, H4C13, H4C7, H6PD,
H7BYR5, H7C2C1, HAAO, HABP2, HABP4, HACD1, HACD2, HACD3, HACL1, HADH, HADHA, HADHB, HAGH, HAL, HAND1, HAND2, HAO1, HAO2, HAP1, HAPLN3, HAPLN4, HARBI1, HARS1, HARS2, HASPIN,
HAT1, HAUS1, HAUS2, HAUS3, HAUS4, HAUS5, HAUS6, HAUS7, HAUS8, HAVCR2, HAX1, HBA1, HBB, HBP1, HBS1L, HCAR2, HCCS, HCFC1, HCFC1R1, HCFC2, HCK, HCLS1, HCN3, HCRT, HDAC1,
HDAC10, HDAC2, HDAC3, HDAC4, HDAC5, HDAC6, HDAC9, HDC, HDDC2, HDDC3, HDGF, HDGFL2, HDGFL3, HDHD2, HDHD3, HDHD5, HDLBP, HDX, HEATR3, HEATR5B, HEATR6, HEATR9, HEBP1, HEBP2, HECA,
HECTD1, HECTD2, HECTD3, HECTD4, HECW1, HECW2, HEG1, HELLS, HELQ, HELT, HELZ, HEMGN, HEMK1, HEMK2, HENMT1, HEPACAM2, HEPH, HEPN1, HERC2, HERC3, HERPUD1, HERPUD2, HES3, HES6, HESX1,
HEXD, HEXIM1, HEXIM2, HEY2, HFE, HFM1, HGF, HGH1, HGS, HGSNAT, HHIP, HHLA1, HHLA2, HIBADH, HIBCH, HIC2, HIF1A, HIF1AN, HIF3A, HIGD1B, HIGD2A, HIGD2B, HIKESHI, HILPDA, HINT1,
HINT2, HINT3, HIP1, HIP1R, HIPK1, HIPK2, HIPK3, HIRIP3, HIVEP1, HIVEP2, HIVEP3, HJURP, HJV, HK1, HK2, HKDC1, HLA-DRB5, HLCS, HLTF, HLX, HM13, HMBOX1, HMCES, HMCN1, HMCN2,
HMG20A, HMGA1, HMGA2, HMGB1, HMGB2, HMGB3, HMGCL, HMGCLL1, HMGCR, HMGCS1, HMGCS2, HMGN1, HMGN2, HMGN3, HMGN5, HMMR, HMOX1, HMOX2, HMX2, HNF1A, HNF4A, HNF4G, HNMT, HNRNPA0, HNRNPA2B1,
HNRNPA3, HNRNPAB, HNRNPC, HNRNPD, HNRNPDL, HNRNPF, HNRNPH1, HNRNPK, HNRNPL, HNRNPLL, HNRNPM, HNRNPR, HNRNPU, HNRNPUL1, HOGA1, HOMER2, HOMER3, HOMEZ, HOOK1, HOOK2, HOOK3, HOPX, HORMAD1, HOXA1, HOXA11,
HOXA2, HOXA4, HOXA5, HOXA6, HOXA9, HOXB3, HOXB6, HOXB9, HOXC10, HOXC11, HOXC5, HOXC8, HOXD12, HP1BP3, HPCA, HPCAL1, HPD, HPDL, HPGD, HPGDS, HPN, HPRT1, HPS1, HPS3, HPS4,
HPS5, HPS6, HPSE, HPSE2, HRAS, HRH1, HRH4, HRK, HRNR, HROB, HS1BP3, HS2ST1, HS3ST1, HS3ST2, HS3ST5, HS6ST2, HS6ST3, HSBP1, HSBP1L1, HSCB, HSD11B1, HSD11B2, HSD17B10, HSD17B11, HSD17B12,
HSD17B2, HSD17B3, HSD17B4, HSD17B6, HSD17B7, HSD3B1, HSD3B2, HSD3B7, HSDL2, HSDL2-AS1, HSF1, HSF5, HSFX2, HSH2D, HSP90AA1, HSP90AB1, HSP90B1, HSPA12B, HSPA13, HSPA14, HSPA2, HSPA4, HSPA4L, HSPA5, HSPA6,
HSPA8, HSPA9, HSPB1, HSPB2, HSPB6, HSPB8, HSPBAP1, HSPBP1, HSPE1, HSPG2, HSPH1, HTATIP2, HTATSF1, HTR1D, HTR1E, HTR1F, HTR2B, HTR2C, HTR3B, HTR7, HTRA2, HTRA3, HTRA4, HTT, HUNK,
HUS1, HUWE1, HYAL1, HYAL4, HYCC1, HYCC2, HYDIN, HYLS1, I3L0A6, I3L0F6, I3L0H9, I3L2F9, IARS1, IARS2, IBA57, IBA57-DT, IBTK, ICA1, ICA1L, ICAM1, ICAM5, ICE1, ICE2, ICMT, ICOS,
ICOSLG, ID1, ID2, ID3, ID4, IDE, IDH1, IDH2, IDH3A, IDH3B, IDH3G, IDI1, IDI2, IDO1, IDUA, IER3IP1, IER5, IFFO2, IFI16, IFI27, IFI27L2, IFI30, IFI44, IFI44L, IFI6,
IFIH1, IFIT1, IFITM1, IFITM2, IFITM3, IFNA1, IFNA10, IFNA13, IFNA14, IFNA16, IFNA17, IFNA2, IFNA21, IFNA4, IFNA5, IFNA6, IFNA7, IFNA8, IFNAR1, IFNB1, IFNG, IFNGR1, IFNLR1, IFRD1, IFRD2,
IFT122, IFT140, IFT20, IFT22, IFT25, IFT38, IFT43, IFT46, IFT54, IFT56, IFT57, IFT70A, IFT70B, IFT74, IFT80, IFT81, IFT88, IFTAP, IGBP1, IGDCC3, IGDCC4, IGF1, IGF1R, IGF2, IGF2BP1,
IGF2BP2, IGF2BP2-AS1, IGF2BP3, IGF2R, IGFALS, IGFBP3, IGFBP5, IGFBP6, IGFBP7, IGFBPL1, IGFLR1, IGIP, IGLON5, IGSF10, IGSF11, IGSF21, IGSF22, IGSF23, IGSF3, IGSF9, IGSF9B, IHH, IK, IKBIP, IKBKB,
IKBKE, IKBKE-AS1, IKBKG, IKZF2, IKZF3, IKZF4, IKZF5, IL10, IL10RB, IL11RA, IL12A, IL12RB2, IL13, IL13RA1, IL15RA, IL17D, IL17RC, IL17RD, IL17RE, IL18, IL18BP, IL18R1, IL1A, IL1R1, IL1R2,
IL1RAPL1, IL1RAPL2, IL1RN, IL2, IL20RA, IL20RB, IL21R, IL22RA1, IL22RA2, IL24, IL25, IL27, IL32, IL33, IL33R, IL36A, IL36B, IL36R, IL36RN, IL37, IL3RA, IL40, IL4I1, IL4R, IL5,
IL5RA, IL6ST, IL7, IL7R, IL9R, ILDR1, ILDR2, ILF2, ILF3, ILK, ILKAP, ILRUN, IMMP1L, IMMP2L, IMMT, IMPA1, IMPACT, IMPDH1, IMPDH2, INA, INAVA, INCA1, INF2, ING1, ING2,
ING4, ING5, INHA, INHBA, INHBB, INHBE, INIP, INKA1, INKA2, INO80C, INO80D, INO80E, INPP1, INPP4A, INPP4B, INPP5A, INPP5B, INPPL1, INSC, INSIG2, INSM2, INSRR, INSYN2B, INTS1, INTS10,
INTS11, INTS12, INTS14, INTS15, INTS4, INTS6, INTS6L, INTS8, INTU, IP6K1, IP6K2, IPCEF1, IPMK, IPO13, IPO4, IPO5, IPO7, IPO8, IPPK, IQCB1, IQCC, IQCE, IQCJ, IQCK, IQGAP1,
IQGAP2, IQGAP3, IQSEC1, IQSEC2, IQUB, IRAG1, IRAG2, IRAK1, IRAK1BP1, IRAK2, IRAK3, IRAK4, IREB2, IRF1, IRF2, IRF2BP1, IRF2BP2, IRF2BPL, IRF3, IRF7, IRF8, IRF9, IRGQ, IRS1, IRS2,
IRS4, IRX1, IRX2, IRX6, ISCA2, ISCU, ISG15, ISG20L2, ISL1, ISM1, ISOC2, IST1, ISX, ISY1, ISYNA1, ITCH, ITFG1, ITFG2, ITGA1, ITGA11, ITGA2, ITGA3, ITGA6, ITGA7, ITGA9,
ITGAE, ITGAV, ITGB1, ITGB2, ITGB3BP, ITGB4, ITGB5, ITGB6, ITGB7, ITGB8, ITGBL1, ITIH1, ITIH3, ITIH5, ITLN1, ITM2A, ITM2B, ITPA, ITPKA, ITPKC, ITPR1, ITPR2, ITPR3, ITPRID1, ITPRIP,
ITPRIPL1, ITSN1, ITSN2, IVD, IVNS1ABP, IWS1, IZUMO2, IZUMO3, IZUMO4, JADE3, JAG1, JAG2, JAK1, JAK2, JAKMIP2, JAKMIP3, JAM3, JAML, JARID2, JAZF1, JCAD, JCHAIN, JDP2, JHY, JKAMP,
JMJD1C, JMJD4, JMJD6, JMY, JPH1, JPH2, JPH3, JPT1, JPT2, JRKL, JSRP1, JTB, JUN, JUNB, JUND, JUP, KAAG1, KALRN, KANK1, KANK2, KANK4, KANSL1, KANSL1L, KANSL2, KANSL3,
KARS1, KASH5, KAT14, KAT2A, KAT2B, KAT5, KAT6A, KAT6B, KAT7, KATNA1, KATNAL1, KATNAL2, KATNB1, KATNBL1, KATNIP, KAZALD1, KAZN, KBTBD11, KBTBD12, KBTBD13, KBTBD2, KBTBD4, KBTBD6, KBTBD7, KBTBD8,
KCMF1, KCNA1, KCNA10, KCNA2, KCNA4, KCNA5, KCNA6, KCNAB1, KCNAB2, KCNC1, KCNC2, KCNC3, KCNC4, KCND2, KCND3, KCNE1, KCNE3, KCNE4, KCNE5, KCNF1, KCNG1, KCNG2, KCNH2, KCNH3, KCNH5,
KCNH6, KCNH7, KCNH8, KCNIP1, KCNIP4, KCNJ10, KCNJ12, KCNJ13, KCNJ15, KCNJ16, KCNJ2, KCNJ4, KCNJ5, KCNJ5-AS1, KCNJ6, KCNJ8, KCNK1, KCNK10, KCNK15, KCNK16, KCNK3, KCNK6, KCNMA1, KCNMB1, KCNMB2,
KCNMB3, KCNN2, KCNN3, KCNN4, KCNQ1, KCNQ2, KCNQ3, KCNRG, KCNS2, KCNS3, KCTD10, KCTD11, KCTD13, KCTD16, KCTD17, KCTD18, KCTD19, KCTD20, KCTD3, KCTD4, KCTD6, KCTD9, KDELR1, KDELR2, KDF1,
KDM1A, KDM1B, KDM2A, KDM3B, KDM4A, KDM4D, KDM4E, KDM5A, KDM5B, KDM5D, KDM6A, KDM6B, KDM7A, KDM8, KDSR, KEAP1, KEL, KERA, KGD4, KHDC3L, KHDC4, KHDRBS1, KHDRBS2, KHDRBS3, KHK,
KHSRP, KIAA0087, KIAA0232, KIAA0319, KIAA0319L, KIAA0513, KIAA0586, KIAA0753, KIAA0825, KIAA0930, KIAA1143, KIAA1191, KIAA1217, KIAA1328, KIAA1549, KIAA1549L, KIAA1586, KIAA1614, KIAA1671, KIAA1755, KIAA1958, KICS2, KIDINS220, KIF11, KIF12,
KIF13A, KIF13B, KIF14, KIF15, KIF16B, KIF17, KIF18A, KIF18B, KIF19, KIF1A, KIF1B, KIF1C, KIF20A, KIF20B, KIF21A, KIF21B, KIF22, KIF23, KIF24, KIF25, KIF26A, KIF26B, KIF27, KIF2A, KIF2B,
KIF2C, KIF3A, KIF3B, KIF4A, KIF4B, KIF5A, KIF5B, KIF5C, KIF6, KIF7, KIF9, KIFAP3, KIFBP, KIFC2, KIN, KIR3DX1, KIRREL3, KLB, KLC1, KLC2, KLC3, KLC4, KLF14, KLF15, KLF16,
KLF17, KLF2, KLF3, KLF4, KLF5, KLF6, KLF7, KLF9, KLHDC1, KLHDC10, KLHDC2, KLHDC3, KLHDC4, KLHDC7B, KLHDC8A, KLHDC8B, KLHDC9, KLHL11, KLHL13, KLHL14, KLHL15, KLHL17, KLHL18, KLHL20, KLHL21,
KLHL25, KLHL26, KLHL29, KLHL31, KLHL33, KLHL34, KLHL35, KLHL36, KLHL38, KLHL4, KLHL40, KLHL41, KLHL5, KLHL6, KLHL7, KLHL8, KLHL9, KLK10, KLK13, KLK14, KLK5, KLKB1, KLRB1, KLRG2, KMT2A,
KMT2D, KMT5B, KMT5C, KNCN, KNL1, KNOP1, KNSTRN, KNTC1, KPNA2, KPNA3, KPNA4, KPNA5, KPNA6, KPNA7, KPNB1, KPRP, KPTN, KRABD1, KRABD2, KRABD3, KRI1, KRR1, KRT10, KRT10-AS1, KRT13,
KRT14, KRT15, KRT17, KRT18, KRT19, KRT20, KRT222, KRT23, KRT24, KRT31, KRT32, KRT33A, KRT33B, KRT34, KRT37, KRT4, KRT40, KRT5, KRT6A, KRT6B, KRT6C, KRT7, KRT71, KRT73, KRT74,
KRT75, KRT76, KRT79, KRT8, KRT80, KRT83, KRT86, KRT9, KRTAP15-1, KRTAP2-1, KRTAP2-2, KRTAP2-3, KRTAP20-3, KRTAP20-4, KRTAP21-3, KRTAP22-2, KRTAP23-1, KRTAP24-1, KRTAP27-1, KRTAP3-2, KRTAP3-3, KRTAP8-1, KRTCAP3, KSR1, KSR2,
KTI12, KTN1, KXD1, KY, KYAT1, KYAT3, KYNU, L1CAM, L1TD1, L3HYPDH, L3MBTL3, LACC1, LACTB, LACTB2, LAD1, LAGE3, LAIR1, LAMA1, LAMA3, LAMA4, LAMB1, LAMB2, LAMB3, LAMB4, LAMC1,
LAMC2, LAMP1, LAMP2, LAMP3, LAMTOR1, LAMTOR2, LAMTOR3, LAMTOR4, LAMTOR5, LANCL1, LANCL2, LAP3, LAPTM4A, LAPTM4B, LAPTM5, LARGE1, LARP1, LARP1B, LARP4, LARP4B, LARP6, LARP7, LARS1, LARS2, LAS1L,
LASP1, LATS1, LATS2, LAYN, LBH, LBP, LBX1, LCAT, LCE6A, LCMT1, LCMT2, LCN12, LCN15, LCN2, LCN8, LCNL1, LCOR, LCORL, LCT, LDAH, LDB1, LDB2, LDHA, LDHAL6A, LDHAL6B,
LDHB, LDHD, LDLR, LDLRAD1, LDLRAD2, LDLRAD3, LDLRAD4, LDLRAP1, LDOC1, LEAP2, LEF1, LEFTY1, LEFTY2, LELP1, LEMD1, LEMD2, LEMD3, LENEP, LENG8, LENG9, LEO1, LEP, LEPR, LETM1, LETM2,
LEUTX, LFNG, LGALS12, LGALS3, LGALS3BP, LGALS7, LGALS8, LGALS9, LGALS9B, LGALS9C, LGALSL, LGI1, LGI2, LGI3, LGI4, LGMN, LGR4, LGR5, LGR6, LGSN, LHB, LHCGR, LHFPL1, LHFPL2, LHFPL4,
LHFPL7, LHPP, LHX6, LIAS, LIAT1, LIF, LIFR, LIG1, LIG3, LILRA4, LILRB5, LIMA1, LIMCH1, LIME1, LIMK1, LIMK2, LIMS1, LIN28A, LIN52, LIN54, LIN7B, LIN7C, LIN9, LINC01545, LINC01546,
LINC01548, LINC01549, LINC01553, LINC01555, LINC01556, LINC01558, LINC01561, LINC01565, LINC01588, LINC01599, LINC01600, LINC01620, LINC02694, LINC02868, LINC02871, LINC02872, LINC02875, LINC02897, LINC02898, LINC02902, LINC02907, LINC02914, LINC03042, LINC03122, LINGO2,
LINGO4, LINS1, LIPC, LIPE, LIPG, LIPH, LIPI, LIPJ, LIPK, LIPN, LIPT2, LITAF, LIX1, LIX1L, LKAAEAR1, LL0XNC01-19D8, LLGL1, LLGL2, LMAN1, LMAN1L, LMAN2L, LMBR1, LMBR1L, LMBRD1, LMBRD2,
LMCD1, LMF2, LMLN, LMNA, LMNB1, LMNB2, LMNTD1, LMNTD2, LMO2, LMO4, LMO7, LMOD2, LMTK1, LMTK2, LMX1A, LNP1, LNPEP, LNPK, LNX1, LOC100128264, LOC100128374, LOC100131514, LOC100132247, LOC100288332, LOC100288336,
LOC100288966, LOC100506127, LOC100506302, LOC100652824, LOC100653515, LOC100996378, LOC100996643, LOC101059935, LOC101060360, LOC101060440, LOC152586, LOC285095, LOC388813, LOC400891, LOC728741, LOC728763, LOC729974, LOC81691, LOH12CR2, LONP1, LONP2, LONRF1, LOXHD1, LOXL2, LOXL3,
LPAR2, LPAR3, LPAR4, LPAR5, LPAR6, LPCAT1, LPCAT4, LPGAT1, LPIN1, LPIN2, LPP, LRAT, LRBA, LRCH1, LRCH2, LRCH3, LRCH4, LRFN1, LRFN2, LRFN3, LRG1, LRGUK, LRIG1, LRIG2, LRIG3,
LRIT2, LRIT3, LRMDA, LRP1, LRP12, LRP2BP, LRP4, LRP5, LRP5L, LRP6, LRPAP1, LRPPRC, LRRC1, LRRC10, LRRC14, LRRC14B, LRRC15, LRRC17, LRRC18, LRRC19, LRRC23, LRRC25, LRRC27, LRRC28, LRRC3,
LRRC34, LRRC36, LRRC37A, LRRC37A2, LRRC37A3, LRRC37B, LRRC39, LRRC3B, LRRC40, LRRC42, LRRC43, LRRC45, LRRC46, LRRC47, LRRC49, LRRC4B, LRRC4C, LRRC53, LRRC55, LRRC56, LRRC57, LRRC59, LRRC61, LRRC63, LRRC66,
LRRC69, LRRC7, LRRC71, LRRC72, LRRC73, LRRC74A, LRRC75A, LRRC75B, LRRC8A, LRRC8B, LRRC8C, LRRC8D, LRRC9, LRRCC1, LRRFIP1, LRRFIP2, LRRIQ1, LRRIQ3, LRRK1, LRRK2, LRRN1, LRRN2, LRRN3, LRRN4, LRRN4CL,
LRRTM1, LRRTM3, LRSAM1, LRTM1, LRTM3, LRWD1, LSG1, LSM10, LSM11, LSM12, LSM4, LSM6, LSM7, LSMEM1, LSR, LSS, LST1, LTA4H, LTAP1, LTB4R2, LTBP4, LTBR, LTK, LTN1, LTV1,
LUC7L2, LUC7L3, LUM, LURAP1, LURAP1L, LUZP1, LVRN, LXN, LY6E, LY75-CD302, LY86, LYAR, LYG1, LYG2, LYLDT1, LYPD1, LYPD2, LYPD5, LYPD6, LYPLA1, LYPLAL1, LYRM4, LYRM7, LYRM9, LYSMD2,
LYSMD3, LYSMD4, LYVE1, LYZ, LZIC, LZTFL1, LZTS1, LZTS2, LZTS3, M1AP, M6PR, MAB21L3, MAB21L4, MACC1, MACF1, MACIR, MACO1, MACROD1, MACROD2, MACROH2A1, MACROH2A2, MAD1L1, MAD2L1, MAD2L2, MADD,
MAEL, MAF, MAF1, MAFB, MAFG, MAG, MAGEA11, MAGEA4, MAGEA8, MAGEB1, MAGEB10, MAGEB16, MAGEB17, MAGEB18, MAGEB4, MAGEB5, MAGEC1, MAGED2, MAGEE1, MAGEE2, MAGEH1, MAGI1, MAGI2, MAGI3, MAGIX,
MAGOH, MAGOHB, MAGT1, MAK, MAK16, MALL, MALRD1, MALSU1, MALT1, MAMDC2, MAMDC4, MAML1, MAML2, MAML3, MAMLD1, MAMSTR, MAN1A1, MAN1A2, MAN1B1, MAN2A1, MAN2A2, MAN2B1, MAN2C1, MANBAL, MANEA,
MANF, MANSC1, MANSC4, MAOA, MAOB, MAP10, MAP1A, MAP1B, MAP1LC3A, MAP1LC3B, MAP1LC3B2, MAP1S, MAP2, MAP2K1, MAP2K2, MAP2K3, MAP2K4, MAP2K5, MAP2K6, MAP2K7, MAP3K1, MAP3K10, MAP3K11, MAP3K12, MAP3K15,
MAP3K19, MAP3K20, MAP3K3, MAP3K4, MAP3K5, MAP3K6, MAP3K7, MAP3K7CL, MAP3K8, MAP3K9, MAP4, MAP4K1, MAP4K2, MAP4K3, MAP4K5, MAP6, MAP6D1, MAP7, MAP7D2, MAP7D3, MAP9, MAPDA, MAPK1, MAPK11, MAPK12,
MAPK13, MAPK14, MAPK15, MAPK1IP1L, MAPK3, MAPK4, MAPK6, MAPK7, MAPK8, MAPK8IP1, MAPK8IP2, MAPK8IP3, MAPK9, MAPKAP1, MAPKAPK2, MAPKAPK5, MAPKBP1, MAPRE1, MAPRE2, MAPRE3, MARCHF1, MARCHF10, MARCHF2, MARCHF3, MARCHF7,
MARCHF8, MARCKS, MARCKSL1, MARF1, MARK1, MARK2, MARK3, MARK4, MARS1, MARVELD3, MAS1, MASP1, MASP2, MAST1, MAST2, MAST3, MAST4, MAT2A, MAT2B, MATCAP1, MATCAP2, MATK, MATN2, MATR3, MAU2,
MAVS, MAX, MAZ, MB21D2, MBD1, MBD2, MBD3, MBD3L1, MBD4, MBD5, MBD6, MBNL1, MBOAT1, MBOAT2, MBTD1, MBTPS2, MC4R, MC5R, MCAM, MCAT, MCC, MCCC1, MCCC2, MCEE, MCF2,
MCF2L, MCF2L2, MCFD2, MCHR1, MCIDAS, MCL1, MCM10, MCM2, MCM3, MCM3AP, MCM4, MCM5, MCM6, MCM7, MCM9, MCMBP, MCOLN1, MCOLN2, MCOLN3, MCPH1, MCRIP2, MCRS1, MCTP2, MCU, MCUB,
MDFI, MDGA1, MDH1, MDH1B, MDH2, MDK, MDM2, MDM4, MDN1, MDP1, ME2, ME3, MEAF6, MEAK7, MECP2, MECR, MED1, MED10, MED12, MED12L, MED13L, MED15, MED16, MED18, MED19,
MED20, MED21, MED24, MED26, MED27, MED28, MED31, MED4, MED6, MED8, MEF2A, MEF2C, MEF2D, MEGF10, MEGF11, MEGF6, MEGF8, MEGF9, MEIOB, MEIOC, MEIS1, MEIS2, MEIS3, MELK, MELTF,
MEN1, MEOX1, MEP1A, MEPCE, MEPE, MERTK, MESD, MET, METAP1, METAP1D, METAP2, METRN, METRNL, METTL1, METTL13, METTL14, METTL15, METTL16, METTL17, METTL18, METTL21A, METTL22, METTL24, METTL25, METTL25B,
METTL26, METTL27, METTL4, METTL5, METTL6, METTL8, METTL9, MEX3B, MEX3D, MFAP1, MFAP3L, MFF, MFGE8, MFHAS1, MFN1, MFN2, MFNG, MFRP, MFSD11, MFSD12, MFSD2A, MFSD6L, MFSD8, MGA, MGAT1,
MGAT2, MGAT3, MGAT4A, MGAT5, MGAT5B, MGLL, MGME1, MGP, MGRN1, MGST1, MGST2, MIA2, MIA3, MIB1, MIB2, MICAL1, MICAL2, MICALL1, MICALL2, MICOS10, MICOS13, MICU1, MICU2, MICU3, MID1,
MID1IP1, MID2, MIDEAS, MIDN, MIEF1, MIEF2, MIER1, MIER2, MIF, MIF4GD, MIGA1, MIGA2, MIIP, MIMS1, MIMS2, MINAR1, MINAR2, MINDY1, MINDY2, MINDY3, MINK1, MINPP1, MIOS, MIPEP, MIPOL1,
MIR1-1HG, MIR1915HG, MIR9-1HG, MIS12, MIS18A, MIS18BP1, MISP, MITD1, MKI67, MKKS, MKLN1, MKNK2, MKRN1, MKRN2, MKRN3, MKX, MLC1, MLF1, MLF2, MLH1, MLIP, MLKL, MLLT1, MLLT11, MLLT6

Set: Nasopharynx
